Effector memory T cell, Peripheral blood
Homo sapiens, CellMarker 2.0

Cell Ontology: CL:0000813
Papers: Accumulation of effector memory CD8+ T cells in nasal polyps. American journal of rhinology & allergy 2013 (PMID 24119592) | Flow Cytometric-Based Analysis of Defects in Lymphocyte Differentiation and Function Due to Inborn Errors of Immunity. Frontiers in immunology 2019 (PMID 31552044) | Tem are most often classified as CD62LloCCR7lo and Tcm as CD62LhiCCR7hi (1, 3, 31). Proceedings of the National Academy of Sciences of the United States of America 2020 (PMID 32978300) | Single Cell Analysis of Blood Mononuclear Cells Stimulated Through Either LPS or Anti-CD3 and Anti-CD28. Frontiers in immunology 2021 (PMID 33815388)
Tissue: Peripheral blood
Condition: normal

Marker genes (9):
- B3GAT1 (beta-1,3-glucuronyltransferase 1): reported as CD57; experiment (PMID 33815388)
- CD27 (CD27 molecule): experiment (PMID 24119592)
- CD3: experiment (PMID 31552044)
- CD4 (CD4 molecule): experiment (PMID 24119592, 31552044)
- CD45RA: experiment (PMID 24119592)
- CD45RO: experiment (PMID 32978300, 33815388)
- CD8A (CD8 subunit alpha): reported as CD8; experiment (PMID 24119592)
- CXCR5 (C-X-C motif chemokine receptor 5): experiment (PMID 33815388)
- SELL (selectin L): reported as CD62L; experiment (PMID 24119592)
